Organism: Mus musculus
Source: miEAA, GO Annotations indirect mature

microRNAs (42):
mmu-miR-1187, mmu-miR-141-3p, mmu-miR-15a-5p, mmu-miR-17-5p, mmu-miR-181a-5p, mmu-miR-185-5p, mmu-miR-190a-5p, mmu-miR-199a-3p, mmu-miR-199b-3p, mmu-miR-200a-3p, mmu-miR-26a-5p, mmu-miR-297a-5p, mmu-miR-3074-5p, mmu-miR-30e-5p, mmu-miR-340-5p, mmu-miR-3473a, mmu-miR-3572-3p, mmu-miR-362-5p, mmu-miR-370-3p, mmu-miR-425-5p, mmu-miR-466a-5p, mmu-miR-466d-5p, mmu-miR-466e-5p, mmu-miR-466h-5p, mmu-miR-466i-5p,
mmu-miR-466j, mmu-miR-466k, mmu-miR-466l-5p, mmu-miR-466m-5p, mmu-miR-466n-5p, mmu-miR-466p-5p, mmu-miR-5101, mmu-miR-669m-5p, mmu-miR-692, mmu-miR-694, mmu-miR-706, mmu-miR-741-3p, mmu-miR-758-3p, mmu-miR-764-5p, mmu-miR-7b-5p, mmu-miR-882, mmu-miR-9-5p

microRNA set: long-chain fatty acid biosynthetic process (GO:0042759)
